Organism: Homo sapiens
Source: DGIdb

Targets (4):
- CSF1R (colony stimulating factor 1 receptor): inhibitor; ChEMBL
- CYP3A4 (cytochrome P450 family 3 subfamily A member 4): DTC
- FLT3 (fms related receptor tyrosine kinase 3): inhibitor; ChEMBL
- JAK2 (Janus kinase 2): inhibitor; ChEMBL

Compound: CT-1578
